Ventricular Septal Defect MP:0010402
Mus musculus, Enrichr library MGI Mammalian Phenotype Level 4 2024

Set type: genes associated with a phenotype
Resource: http://www.informatics.jax.org/

Genes (173):
Ackr3, Acvr2b, Adam17, Adamts6, Aip, Aldh1a2, Anks6, Arid1a, Ate1, Atp2a2, B9d1, Baiap2, Bicc1, Bmp10, Carm1, Casz1, Cc2d2a, Ccn1, Ccp110, Cfc1, Chd4, Chd7, Cited2, Cntrl, Crkl,
Cxcr4, Cybb, Cyp26b1, Cyp51, Daam1, Dand5, Daw1, Dctn5, Ddx3x, Dhrs3, Dnaaf4, Dnah11, Dnah5, Dnai1, Dnm2, Dock1, Drc1, Dvl2, Ece1, Edn1, Ep300, Evl, Fbln1, Fendrr, Fes,
Fgf15, Fkbp1a, Flna, Foxc1, Foxc2, Foxj1, Foxp1, Gata3, Gata4, Gbe1, Gdf1, Gja5, Gldc, Glyr1, Gpc3, Heg1, Hey2, Hhex, Hic2, Hoxa1, Ift25, Ift88, Jag1, Jarid2, Jmjd6,
Jun, Kat6a, Kdm1a, Kif7, Klf3, Lama5, Lefty1, Lin28a, Tbx1, Lrp2, Luzp1, Mapk7, Matr3, Mecom, Megf8, Meis1, Mgrn1, Mir1a-2, Mmachc, Mmp21, Mosmo, Mrtfb, Myh10, Ncor2, Nf1,
Nfatc1, Nipbl, Nkx2-5, Nos3, Nprl3, Ntrk3, Nxn, Odad2, Otud6b, Pax3, Pax9, Pbx1, Pcnt, Pcsk5, Pcsk6, Pdgfra, Pdgfrb, Pds5a, Pds5b, Pepd, Phc1, Pierce1, Pigv, Pitx2, Plvap,
Plxnd1, Pnn, Pogz, Ppp2r5c, Pkd1, Pkd2, Psen1, Ptk7, Ptpn11, Qrich1, Rbpms, Rfx3, Ripply3, Rnf4, Robo1, Rpl5, Sall4, Shroom3, Sinhcaf, Sirt1, Slc39a8, Slc7a7, Slit3, Smad7, Smarca4,
Smarcd3, Sos1, Sox11, Sox4, Sptbn1, Srsf10, Tab1, Tbx3, Tbx5, Tctn2, Tfap2a, Tll1, TP53BP2, Trappc10, Vangl2, Vcan, Vegfa, Wdr11, Ywhae, Zfpm2, Zic2, Zic3, Zswim8
